Set: myocardial ischemia
Species: Homo sapiens
Database: Harmonizome dataset GAD Gene-Disease Associations
Description: Thickening and loss of elasticity of the CORONARY ARTERIES, leading to progressive arterial insufficiency (CORONARY DISEASE).. Pathological processes of CORONARY ARTERIES that may derive from a congenital abnormality, atherosclerotic, or non-atherosclerotic cause.|Narrowing of the coronary arteries due to fatty deposits inside the arterial walls.|An imbalance between myocardial functional requirements and the capacity of the CORONARY VESSELS to supply sufficient blood flow. It is a form of MYOCARDIAL ISCHEMIA (insufficient blood supply to the heart muscle) caused by a decreased capacity of the coronary vessels. (Experimental Factor Ontology, EFO_0000378)
Set type: disease
Association: gene-disease associations curated from genetic association studies
Measurement: genetic association by data aggregation from genome-wide association and other genetic association studies

Genes (18):
- ABCA1 (ATP binding cassette subfamily A member 1)
- ACE (angiotensin I converting enzyme)
- AGT (angiotensinogen)
- APOA1 (apolipoprotein A1)
- APOB (apolipoprotein B)
- APOE (apolipoprotein E)
- CD14 (CD14 molecule)
- CETP (cholesteryl ester transfer protein)
- F13A1 (coagulation factor XIII A chain)
- F2 (coagulation factor II, thrombin)
- F5 (coagulation factor V)
- F7 (coagulation factor VII)
- ITGB3 (integrin subunit beta 3)
- LIPC (lipase C, hepatic type)
- LPL (lipoprotein lipase)
- MTHFR (methylenetetrahydrofolate reductase)
- PCSK9 (proprotein convertase subtilisin/kexin type 9)
- PON1 (paraoxonase 1)
